Organism: Homo sapiens
Source: Rat Genome Database disease ontology annotations
Evidence codes: HEP high-throughput expression pattern; IAGP association of genotype and phenotype; IDA direct assay; IEP expression pattern; ISO sequence orthology

Genes annotated directly (28):
- APC (APC regulator of Wnt signaling pathway): IAGP from ClinVar PMID:10811618; IAGP from ClinVar PMID:11257105; IAGP from ClinVar PMID:11904335; 1 more
- BIRC7 (baculoviral IAP repeat containing 7): IEP PMID:21122381
- CYP24A1 (cytochrome P450 family 24 subfamily A member 1): severity, IAGP PMID:26241700 | treatment, IAGP PMID:27978548
- EZH2 (enhancer of zeste 2 polycomb repressive complex 2 subunit): disease progression, IEP PMID:30214616
- F5 (coagulation factor V): IEP PMID:30971492
- FOS (Fos proto-oncogene, AP-1 transcription factor subunit): IEP PMID:8264230
- GPX2 (glutathione peroxidase 2): IEP PMID:30469315
- GPX3 (glutathione peroxidase 3): IEP PMID:30469315
- GSTM1 (glutathione S-transferase mu 1): susceptibility, IAGP PMID:20375710
- GSTP1 (glutathione S-transferase pi 1): IAGP PMID:20375710
- JUN (Jun proto-oncogene, AP-1 transcription factor subunit): IEP PMID:8264230
- MAP2K4 (mitogen-activated protein kinase kinase 4): HEP PMID:28423721
- MAPK8 (mitogen-activated protein kinase 8): IDA PMID:23082052; IEP PMID:21122381
- MIR193B (microRNA 193b): disease progression, IEP PMID:29226653
- MIR224 (microRNA 224): IEP PMID:25919696
- MYD88 (MYD88 innate immune signal transduction adaptor): ameliorates, ISO PMID:30063920
- PTCH1 (patched 1): IEP PMID:24612059
- PTGIS (prostaglandin I2 synthase): susceptibility, IAGP PMID:16537708
- RAF1 (Raf-1 proto-oncogene, serine/threonine kinase): IEP PMID:21122381
- SELENOH (selenoprotein H): IEP PMID:30469315
- SELENOP (selenoprotein P): IEP PMID:30469315
- SELENOS (selenoprotein S): IEP PMID:30469315
- SEPHS2 (selenophosphate synthetase 2): IEP PMID:30469315
- SMAD4 (SMAD family member 4): IEP PMID:11480790
- SMARCC1 (SWI/SNF related BAF chromatin remodeling complex subunit C1): ameliorates, HEP PMID:19156145
- TNFRSF1A (TNF receptor superfamily member 1A): IEP PMID:23082052
- TTR (transthyretin): IEP PMID:21136704; IEP PMID:33739034
- TXNRD3 (thioredoxin reductase 3): IEP PMID:30469315

Disease: colorectal adenoma
An intestinal benign neoplasm that has material basis in epithelial tissue of glandular origin and is located in colon and located in rectum.
Identifier: DOID:0050860
Parent terms: is a intestinal benign neoplasm; is a adenoma; is a Colorectal Neoplasms
